mestranol
Homo sapiens, DrugCentral

Targets (4):
- SLC6A4 (solute carrier family 6 member 4): pKi 7.658; transporter
- CNR1 (cannabinoid receptor 1): pKi 4.647; gpcr
- ESR1 (estrogen receptor 1): agonist; mechanism of action; pKi 8.282; nuclear hormone receptor
- SLC6A2 (solute carrier family 6 member 2): pKi 5.863; transporter
